Organism: Homo sapiens
Source: Enrichr library ARCHS4 TFs Coexp
Set type: genes whose expression correlates most with the named gene across public RNA-seq samples
Resource: http://amp.pharm.mssm.edu/archs4

Genes (299):
ABI2, ADAMTSL3, ADGRL3, AF277315.13, AFDN, AGPAT4, AKAP9, ANK3, ANKRD11, ANKRD12, ANKRD17, ANKRD36B, ANKRD50, ANKS1B, ARHGAP21, ARID4A, ARID4B, ARK2C, ARMH4, ATRX, ATXN2, AUTS2, BARHL2, BASP1, BAZ1B,
BAZ2B, BDP1, BEX2, BEX3, BOD1L1, BPTF, BRSK2, CACNG8, CAMTA1, CASTOR3P, CBX1, CCDC157, CCDC184, CCDC82, CCDC88A, CELF4, CELF5, CENPF, CEP170, CEP290, CFAP36, CHCHD6, CHD7, CHRNB4, CLASP1,
CLSPN, CNIH2, CRB2, CRMP1, CTNND2, CTXN1, CWC27, CWF19L2, DAAM1, DCLK1, DDX46, DHX36, DIO3, DNAJC2, DNMT3A, DPF1, DPPA4, DPYSL3, DPYSL4, DPYSL5, DRAXIN, DYNC2I1, EEF1A1P41, EIF3A, EIF4G3,
EIF5B, ELAVL3, ELAVL4, EMX2, ESF1, EZH2, FAM161A, FAM171A1, FAM171A2, FAXC, FIMP1, FKBP1B, FNBP1L, FRMD4A, FZD3, GABRB3, GAL3ST4, GDF11, GJD2, GOLGA4, GOLGB1, GPATCH4, GPC2, GPR161, GS1-393G12.13,
H3P6, HCN3, HDAC2, HES6, HMGB1P5, HMGN5, HNRNPA2B1, HNRNPA3P6, HNRNPD, HNRNPR, HSD11B1L, HTATSF1, IGKV1OR9-2, IL17RD, INA, IRX2, JAKMIP2, KCNH8, KHDRBS3, KIAA1549, KIAA1958, KIF1B, KIF21A, KIF3A, KIF5C,
KLC1, LHX2, LPAL2, LRP8, LRRN1, LUC7L, MAB21L3, MAGEF1, MAGI1, MAP1B, MAP2, MAP4K4, MAP6, MATCAP1, MEIS3, MEX3A, MINDY2, MLLT11, MORN4, MPHOSPH8, MPP3, MTCO3P22, MTMR2, MTND1P23, MTND6P4,
MYEF2, MYH10, NACAD, NASP, NAV1, NDN, NEMF, NGRN, NICOL1, NINL, NIPBL, NMNAT2, NOTO, NOVA1, NPAS3, NPIPA3, NPIPP1, NPM1P40, NREP, NSRP1, NSRP1P1, NUCLEOLIN, PAK3, PCDHB2, PCDHGB6,
PCLO, PEAK1, PGM2L1, PGM5P2, PHACTR4, PHF21B, PHF3, PHIP, PLGLA, PNISR, PNMA8A, PNN, POU2F1, POU3F3, PPFIA2, PPIG, PRP4K, PRPF38B, PRR36, PRRC2C, PSIP1, PTGER3, PTPRD, RAD50, RBBP6,
RBFOX2, RBM25, RCOR2, RIMS2, RND2, RNFT2, ROBO1, ROR1, RP11-1264N5.1, RP11-283C24.2, RP11-325O24.5, RP11-366M4.17, RP11-382A20.3, RP11-563H6.1, RP11-568G11.4, RP11-631M6.2, RP11-83J16.3, RP11-8L18.2, RP5-878I13.1, RPL26, RPS15AP38, RPS20P2, RRP15, RSF1, RTF1,
RUFY3, RUVBL2, SALL2, SANBR, SBK1, SCN3A, SEC62, SEC63, SEMA6A, SFPQ, SLC24A5, SLC2A11, SLTM, SMARCA4, SMARCA5, SMARCC1, SMARCC2, SMC3, SOBP, SOX1, SOX12, SPINK9, SREK1, SRGAP3, SRRM1,
SSB, STAG2, STMN2, STMN4, STOX2, STRBP, TCAF1, TCEAL2, TCEAL3, TCEAL4, TCEAL5, TCERG1, TENM3, TERF2IP, TFAP2B, TMEFF1, TMSB15A, TNIK, TNRC6A, TOP1, TRIM44, TTC3, TTC9B, TTF1, TUBA1A,
TUBB2A, TUBB2B, TUT4, TXNDC16, UBE3A, UCHL1, UPF3B, VANGL2, YLPM1, YWHAE, ZC3H6, ZC3H8, ZCCHC17, ZIC1, ZNF33A, ZNF462, ZNF532, ZNF605, ZNF608, ZNF618, ZNF704, ZNF738, ZNF827, ZRSR2

Gene set: ZC3H13 human tf ARCHS4 coexpression
